Transcription factor: ARO80 (Aro80p)
Organism: Saccharomyces cerevisiae
Source: TFLink, small-scale evidence

Targets (5):
- ARO80 (Aro80p): array technology/partial DNA sequence identification by hybridization,chromatin immunoprecipitation array,reverse transcription pcr [Yeastract]; PMID 12399584, 15343339, 20385592, 16709784, 24170807, 23651256 and 1 more
- ARO9 (aromatic-amino-acid:2-oxoglutarate transaminase): chromatin immunoprecipitation array,northern blot,reverse transcription pcr,tag visualisation by enzyme assay [Yeastract]; PMID 12399584, 23860270, 15343339, 16709784, 24170807, 23651256 and 5 more
- ARG1 (argininosuccinate synthase): northern blot [Yeastract]; PMID 22252319, 24170807
- ARO10 (phenylpyruvate decarboxylase ARO10): array technology/partial DNA sequence identification by hybridization,chromatin immunoprecipitation array,northern blot,reverse transcription pcr [Yeastract]; PMID 12399584, 23860270, 15343339, 20385592, 16709784, 24170807 and 4 more
- ESBP6 (Esbp6p): chromatin immunoprecipitation array,reverse transcription pcr [Yeastract]; PMID 12399584, 15343339, 16709784, 24170807, 17308034
